Organism: Gallus gallus
Source: Gene Ontology annotations
Aspect: biological process
Evidence codes: IBA biological aspect of ancestor; IEA electronic annotation

Genes annotated directly (2):
- FCER1G (Fc fragment of IgE receptor Ig): involved in, IEA
- FER (fer (fps/fes related) tyrosine kinase): involved in, IBA; IEA

Further genes annotated to more specific terms (1):
- NR4A3 (nuclear receptor subfamily 4 group A member 3)

GO term: Fc-epsilon receptor signaling pathway
The series of molecular signals initiated by the binding of the Fc portion of immunoglobulin E (IgE) to an Fc-epsilon receptor on the surface of a target cell, and ending with the regulation of a downstream cellular process, e.g. transcription. The Fc portion of an immunoglobulin is its C-terminal constant region.
Identifier: GO:0038095
Synonyms: Fc-epsilon receptor signalling pathway
Parent terms: is a Fc receptor signaling pathway
Child terms with annotated genes: positive regulation of mast cell activation by Fc-epsilon receptor signaling pathway (1)
